Phenotype: Tachypnea
Species: Homo sapiens
Database: Human Phenotype Ontology gene annotations
Description: Very rapid breathing.
Identifier: HP:0002789
Synonyms: Increased respiratory rate or depth of breathing; Polypnea
Parent terms: is a Abnormal pattern of respiration
Child terms with annotated genes: Episodic tachypnea (46)

Genes with this phenotype in their diseases (58):
- TMEM138 (transmembrane protein 138): Joubert syndrome with oculorenal defect (ORPHA:2318, very frequent)
- SLC25A15 (solute carrier family 25 member 15): Hyperornithinemia-hyperammonemia-homocitrullinuria syndrome (ORPHA:415, frequent)
- NKX2-1 (NK2 homeobox 1): brain-lung-thyroid syndrome (OMIM:610978, 10/16)
- ABCA3 (ATP binding cassette subfamily A member 3): Pediatric acute respiratory distress syndrome (ORPHA:685082, frequent); interstitial lung disease due to ABCA3 deficiency (OMIM:610921)
- CACNA1S (calcium voltage-gated channel subunit alpha1 S): Malignant hyperthermia of anesthesia (ORPHA:423, frequent)
- LRPPRC (leucine rich pentatricopeptide repeat containing): congenital lactic acidosis, Saguenay-Lac-Saint-Jean type (OMIM:220111)
- CASR (calcium sensing receptor): neonatal severe primary hyperparathyroidism (OMIM:239200)
- PLXND1 (plexin D1): Common arterial trunk (ORPHA:3384, frequent)
- TMEM216 (transmembrane protein 216): Joubert syndrome with oculorenal defect (ORPHA:2318, very frequent)
- RYR1 (ryanodine receptor 1): Exercise-induced malignant hyperthermia (ORPHA:466650, frequent); Malignant hyperthermia of anesthesia (ORPHA:423, frequent)
- RPGRIP1L (RPGRIP1 like): Joubert syndrome 7 (OMIM:611560)
- CSF2RA (colony stimulating factor 2 receptor subunit alpha): surfactant metabolism dysfunction, pulmonary, 4 (OMIM:300770); Hereditary pulmonary alveolar proteinosis (ORPHA:264675, occasional)
- RHD (Rh blood group D antigen): Rh deficiency syndrome (ORPHA:71275, occasional)
- RHAG (Rh associated glycoprotein): Rh deficiency syndrome (ORPHA:71275, occasional)
- CEP290 (centrosomal protein 290): Joubert syndrome with oculorenal defect (ORPHA:2318, very frequent)
- ACTA2 (actin alpha 2, smooth muscle): multisystemic smooth muscle dysfunction syndrome (OMIM:613834, 4/5)
- DMRT2 (doublesex and mab-3 related transcription factor 2): spondylocostal dysostosis 7 (OMIM:621523, 1/1)
- BOLA3 (bolA family member 3): multiple mitochondrial dysfunctions syndrome 2 (OMIM:614299, 1/1)
- CC2D2A (coiled-coil and C2 domain containing 2A): Joubert syndrome with oculorenal defect (ORPHA:2318, very frequent)
- TM2D3 (TM2 domain containing 3): neurocardiorenal malformation syndrome (OMIM:621379, 1/1)
- PCCA (propionyl-CoA carboxylase subunit alpha): propionic acidemia (OMIM:606054)
- PAM16 (presequence translocase associated motor 16): autosomal recessive spondylometaphyseal dysplasia, Megarbane type (OMIM:613320)
- NAGS (N-acetylglutamate synthase): hyperammonemia due to N-acetylglutamate synthase deficiency (OMIM:237310, 1/3)
- NEK1 (NIMA related kinase 1): Orofaciodigital syndrome type 2 (ORPHA:2751, occasional)
- ZNF423 (zinc finger protein 423): Joubert syndrome with oculorenal defect (ORPHA:2318, very frequent)
- TMEM231 (transmembrane protein 231): Joubert syndrome with oculorenal defect (ORPHA:2318, very frequent)
- TLL1 (tolloid like 1): Atrial septal defect, ostium primum type (ORPHA:99106, occasional)
- FARSB (phenylalanyl-tRNA synthetase subunit beta): Rajab interstitial lung disease with brain calcifications 1 (OMIM:613658, 1/1)
- ACAT1 (acetyl-CoA acetyltransferase 1): Beta-ketothiolase deficiency (ORPHA:134, very frequent)
- GET3 (guided entry of tail-anchored proteins factor 3, ATPase): dilated cardiomyopathy 2H (OMIM:620203, 2/2)
- TMEM237 (transmembrane protein 237): Joubert syndrome with oculorenal defect (ORPHA:2318, very frequent)
- ATP5F1B (ATP synthase F1 subunit beta): hypermetabolism due to uncoupled mitochondrial oxidative phosphorylation 2 (OMIM:620085, 2/2)
- MT-CYB (mitochondrially encoded cytochrome b): Histiocytoid cardiomyopathy (ORPHA:137675, occasional)
- ABCD4 (ATP binding cassette subfamily D member 4): methylmalonic acidemia with homocystinuria, type cblJ (OMIM:614857)
- SCO2 (synthesis of cytochrome C oxidase 2): cardioencephalomyopathy, fatal infantile, due to cytochrome c oxidase deficiency 1 (OMIM:604377, 1/1)
- CSPP1 (centrosome and spindle pole associated protein 1): Joubert syndrome with Jeune asphyxiating thoracic dystrophy (ORPHA:397715, frequent)
- HMGCL (3-hydroxy-3-methylglutaryl-CoA lyase): 3-hydroxy-3-methylglutaric aciduria (ORPHA:20, frequent)
- ARSL (arylsulfatase L): Brachytelephalangic chondrodysplasia punctata (ORPHA:79345, occasional)
- RHCE (Rh blood group CcEe antigens): Rh deficiency syndrome (ORPHA:71275, occasional)
- ACADVL (acyl-CoA dehydrogenase very long chain): very long chain acyl-CoA dehydrogenase deficiency (OMIM:201475); Very long chain acyl-CoA dehydrogenase deficiency (ORPHA:26793, very rare)
- STING1 (stimulator of interferon response cGAMP interactor 1): STING-associated vasculopathy with onset in infancy (OMIM:615934, 2/6)
- SFTPC (surfactant protein C): surfactant metabolism dysfunction, pulmonary, 2 (OMIM:610913, 1/1); Pediatric acute respiratory distress syndrome (ORPHA:685082, frequent)
- CSF2RB (colony stimulating factor 2 receptor subunit beta): Hereditary pulmonary alveolar proteinosis (ORPHA:264675, occasional)
- KIAA0586 (KIAA0586): Joubert syndrome with Jeune asphyxiating thoracic dystrophy (ORPHA:397715, frequent); Joubert syndrome 23 (OMIM:616490, 5/8)
- OXCT1 (3-oxoacid CoA-transferase 1): succinyl-CoA:3-ketoacid CoA transferase deficiency (OMIM:245050); Succinyl-CoA:3-oxoacid CoA transferase deficiency (ORPHA:832, frequent)
- COPA (coat protein complex I subunit alpha): autoimmune interstitial lung disease-arthritis syndrome (OMIM:616414, 2/9)
- LYRM7 (LYR motif containing 7): mitochondrial complex III deficiency nuclear type 8 (OMIM:615838, 1/1)
- SLC34A2 (solute carrier family 34 member 2): Pulmonary alveolar microlithiasis (ORPHA:60025, occasional)
- PTCRA (pre T cell antigen receptor alpha): immunodeficiency 126, susceptibility to (OMIM:620931, 1/1)
- PCCB (propionyl-CoA carboxylase subunit beta): propionic acidemia (OMIM:606054)
- CA5A (carbonic anhydrase 5A): hyperammonemic encephalopathy due to carbonic anhydrase VA deficiency (OMIM:615751, 3/4)
- COA6 (cytochrome c oxidase assembly factor 6): cardioencephalomyopathy, fatal infantile, due to cytochrome c oxidase deficiency 4 (OMIM:616501, 1/1)
- BTD (biotinidase): biotinidase deficiency (OMIM:253260, 6/31)
- ASL (argininosuccinate lyase): Argininosuccinic aciduria (ORPHA:23, frequent)
- IGHMBP2 (immunoglobulin mu DNA binding protein 2): autosomal recessive distal spinal muscular atrophy 1 (OMIM:604320)
- SFTPB (surfactant protein B): surfactant metabolism dysfunction, pulmonary, 1 (OMIM:265120); Pediatric acute respiratory distress syndrome (ORPHA:685082, frequent); Neonatal acute respiratory distress syndrome due to SP-B deficiency (ORPHA:217563, very frequent)
- HLCS (holocarboxylase synthetase): holocarboxylase synthetase deficiency (OMIM:253270); Holocarboxylase synthetase deficiency (ORPHA:79242, frequent)
- ARMC9 (armadillo repeat containing 9): Joubert syndrome 30 (OMIM:617622, 3/11)

Further genes annotated to more specific terms (36):
KIF7, TMEM67, HYLS1, MECP2, NTNG1, TCTN2, B9D2, FBP1, CPLANE1, OFD1, B9D1, TMEM218, CBY1, TOPORS, UQCRC2, FAM149B1, PDE6D, CEP120, SUFU, TOGARAM1, ARL13B, PIBF1, INPP5E, SMC1A, ARL3,
KATNIP, TCTN1, CEP41, AHI1, CDKL5, MKS1, KIAA0753, TCTN3, IFT74, GABBR2, CEP104
